Organism: Schizosaccharomyces pombe
Source: Gene Ontology annotations
Aspect: molecular function
Evidence codes: IBA biological aspect of ancestor; IDA direct assay; IEA electronic annotation; ISO sequence orthology

Genes annotated directly (5):
- ape2 (aminopeptidase Ape2): enables, IBA
- ape4: enables, IDA PMID:20044953; IBA
- fma1 (methionine aminopeptidase Fma1): enables, IEA; IBA
- lap2 (aminopeptidase Lap2): enables, ISO (part of protein catabolic process)
- xpa1 (X-Pro dipeptidase): enables, IBA

Genes annotated directly: enables, IEA (4):
fra1, icp55, ysp2, fma2

GO term: metalloaminopeptidase activity
Catalysis of the hydrolysis of a single N-terminal amino acid residue from a polypeptide chain by a mechanism in which water acts as a nucleophile, one or two metal ions hold the water molecule in place, and charged amino acid side chains are ligands for the metal ions.
Identifier: GO:0070006
Parent terms: is a aminopeptidase activity; is a metalloexopeptidase activity
